Gene list: Meconium Ileus
Species: Homo sapiens
Database: Harmonizome dataset DisGeNET Gene-Disease Associations
Description: Obstruction of the intestine due to abnormally thick meconium. (Human Phenotype Ontology, HP_0004401)
Link: https://www.disgenet.org/browser/0/1/0/C2939175
Set type: disease
Association: gene-disease associations curated from genetic association studies
Measurement: genetic association by data aggregation from genome-wide association and other genetic association studies

Genes (22):
CLCA1, GUCA2A, MUC1, MUC2, ATP12A, FEV, ADIPOR2, AFP, MUC5AC, PRSS1, FCGR2A, GOT2, SLC9A3, TGFB1, HFE, TRIP12, SLC1A5, SLC6A14, CFTR, SLC26A9, GUCY2C, MSRA
